male pronucleus assembly (GO:0035039)
Drosophila melanogaster, FlyEnrichr library GO Biological Process GeneRIF Predicted zscore

Set type: genes predicted for the term from their co-expression with genes already linked to it

Genes (34):
- Cenp-C (Centromeric protein-C)
- Marcal1 (Marcal1)
- woc (without children)
- asp (abnormal spindle)
- NSD (Nuclear receptor binding SET domain protein)
- dx (deltex)
- Prat (Phosphoribosylamidotransferase)
- srl (spargel)
- Sym (Symplekin)
- Sas-4 (Spindle assembly abnormal 4)
- Etl1 (Etl1)
- nito (spenito)
- cid (centromere identifier)
- bin3 (bicoid-interacting protein 3)
- Naa15-16 (N(alpha)-acetyltransferase 15/16)
- spd-2 (spindle defective 2)
- Mcm2 (Minichromosome maintenance 2)
- PolH (DNA polymerase eta)
- gammaTub37C (gamma-Tubulin at 37C)
- Rbf (Retinoblastoma-family protein)
- feo (fascetto)
- elg1 (enhanced level of genomic instability 1)
- Ranbp21 (Ranbp21)
- Blm (Bloom syndrome helicase)
- Nup154 (Nucleoporin 154kD)
- rig (rigor mortis)
- Bap170 (Brahma associated protein 170kD)
- Orc4 (Origin recognition complex subunit 4)
- Pcl (Polycomblike)
- msk (moleskin)
- mus101 (mutagen-sensitive 101)
- Grip71 (Grip71)
- Hira (hira)
- PolD1 (DNA polymerase delta subunit 1)
